# fibromodulin

Organism: Homo sapiens
Source: Harmonizome dataset GeneRIF Biological Term Annotations
Set type: biological term
Association: gene-biological term associations from literature-supported statements describing functions of genes
Measurement: association by literature curation

Genes (7):
C1QA, IL1B, LUM, FMOD, CD200, OMD, MYP3
